# VENETOCLAX

Organism: Homo sapiens
Source: Probes & Drugs

Targets (15):
- BCL2L2 (BCL2 like 2): antagonist; biochemical pActivity 6.61
- NSD3 (nuclear receptor binding SET domain protein 3): biochemical pActivity 5.89
- NSD1 (nuclear receptor binding SET domain protein 1): cellular pActivity 5.62
- BCL2 (BCL2 apoptosis regulator): inhibitor, antagonist; biochemical pActivity 11.0; cellular pActivity 9.57; drug target
- BAD (BCL2 associated agonist of cell death): biochemical pActivity 7.26
- SLC6A2 (solute carrier family 6 member 2): biochemical pActivity 4.96
- SLC6A3 (solute carrier family 6 member 3): biochemical pActivity 4.66
- CYP2C9 (cytochrome P450 family 2 subfamily C member 9): biochemical pActivity 5.75
- MCL1 (MCL1 apoptosis regulator, BCL2 family member): antagonist; biochemical pActivity 6.35
- ASPH (aspartate beta-hydroxylase): biochemical pActivity 5.84
- NSD2 (nuclear receptor binding SET domain protein 2): cellular pActivity 5.77
- ADORA3 (adenosine A3 receptor): biochemical pActivity 5.64
- BID (BH3 interacting domain death agonist): biochemical pActivity 5.43
- ADRA2C (adrenoceptor alpha 2C): biochemical pActivity 4.77
- BCL2L1 (BCL2 like 1): antagonist; biochemical pActivity 7.32
